GO term: RNA polymerase I core promoter sequence-specific DNA binding
Species: Xenopus laevis
Database: Gene Ontology annotations
Description: Binding to a regulatory region composed of the transcription start site and binding sites for transcription factors of the RNA polymerase I transcription machinery. This site is often referred to as the CORE element. In mammalian cells, the CORE element functions in conjunction with the Upstream Control Element (UCE), while in fungi, protozoa, and plants, the CORE element functions without a UCE.
Identifier: GO:0001164
Synonyms: RNA polymerase I CORE element sequence-specific DNA binding
Parent terms: is a core promoter sequence-specific DNA binding; is a RNA polymerase I transcription regulatory region sequence-specific DNA binding
Aspect: molecular function
Evidence codes: IEA electronic annotation; ISS sequence or structural similarity

Genes annotated directly (1):
- taf1b.L (TATA-box binding protein associated factor, RNA polymerase I, B L homeolog): enables, IEA; ISS
